Organism: Homo sapiens
Source: miEAA, miRTarBase mature

microRNAs (20):
hsa-miR-1255a, hsa-miR-1255b-5p, hsa-miR-3116, hsa-miR-3664-5p, hsa-miR-3672, hsa-miR-4522, hsa-miR-4793-3p, hsa-miR-4797-5p, hsa-miR-508-5p, hsa-miR-5586-3p, hsa-miR-6510-3p, hsa-miR-6512-3p, hsa-miR-6720-5p, hsa-miR-6744-5p, hsa-miR-6849-3p, hsa-miR-6864-3p, hsa-miR-759, hsa-miR-766-3p, hsa-miR-7703, hsa-miR-873-3p

microRNA set: HTR5A-AS1
